purinergic receptor activity
Homo sapiens, Harmonizome dataset GO Molecular Function Annotations 2015

Combining with a purine or purine derivative (purine nucleoside or purine nucleotide) and transmitting the signal from one side of the membrane to the other to initiate a change in cell activity. A nucleotide is a compound that consists of a nucleoside esterified with a phosphate molecule. (Gene Ontology, GO_0035586)

Link: http://amigo.geneontology.org/amigo/term/GO:0035586
Set type: molecular function

Genes (25):
- GPR34 (G protein-coupled receptor 34)
- P2RY14 (purinergic receptor P2Y14)
- P2RX4 (purinergic receptor P2X 4)
- P2RY2 (purinergic receptor P2Y2)
- ADORA3 (adenosine A3 receptor)
- P2RY6 (pyrimidinergic receptor P2Y6)
- P2RY1 (purinergic receptor P2Y1)
- P2RY11 (purinergic receptor P2Y11)
- P2RX5 (purinergic receptor P2X 5)
- P2RX7 (purinergic receptor P2X 7)
- P2RX3 (purinergic receptor P2X 3)
- ADORA2A (adenosine A2a receptor)
- P2RY12 (purinergic receptor P2Y12)
- P2RY8 (P2Y receptor family member 8)
- P2RY10 (P2Y receptor family member 10)
- GPR87 (G protein-coupled receptor 87)
- P2RY4 (pyrimidinergic receptor P2Y4)
- GPR171 (G protein-coupled receptor 171)
- PTAFR (platelet activating factor receptor)
- P2RX1 (purinergic receptor P2X 1)
- P2RY13 (purinergic receptor P2Y13)
- P2RX2 (purinergic receptor P2X 2)
- P2RX6 (purinergic receptor P2X 6)
- ADORA1 (adenosine A1 receptor)
- ADORA2B (adenosine A2b receptor)
